epidermis development (GO:0008544)
Caenorhabditis elegans, WormEnrichr library GO Biological Process AutoRIF Predicted zscore

Set type: genes predicted for the term from their co-expression with genes already linked to it

Genes (200):
acy-1, acy-3, aex-3, afd-1, agr-1, ajm-1, alg-1, apa-2, apl-1, asd-2, atf-2, atgp-1, attf-4, B0198.3, bam-2, bicd-1, blmp-1, bug-1, C02B10.3, C06B8.7, C08G9.2, C11E4.6, C34C12.6, cdh-1, cdh-3,
cdh-5, cdh-9, cfi-1, chts-1, clc-6, clc-8, col-76, crb-1, cutl-28, daf-19, ddr-1, ddr-2, deb-1, dep-1, dex-1, dgn-1, dip-2, dlg-1, dnbp-1, dre-1, dys-1, efn-2, egl-15, egl-19, egl-30,
egl-44, ephx-1, eps-8, exc-5, exc-7, F10G8.8, F11D5.1, F14B8.5, F25F8.1, F26F12.3, F33G12.6, F42C5.9, F43B10.1, F47G4.4, F54E4.3, fdgt-1, fln-2, fmi-1, fmil-1, frm-2, frm-3, frm-5.1, frm-7, ftt-2, gfrl-1,
gid-2, gldi-9, gly-6, gogo-1, gpb-1, grdn-1, grh-1, H11E01.3, hbl-1, hda-4, hif-1, hlb-1, hlh-30, hum-4, hum-6, igcm-1, inx-1, inx-13, inx-5, jac-1, jmjd-3.1, jph-1, K09F5.6, kin-29, klc-2,
ldb-1, let-526, lin-17, lin-59, lrch-1, lron-11, ltd-1, madd-2, magi-1, mig-10, mig-15, mig-6, miz-1, myrf-2, nab-1, ncam-1, nlr-1, noah-1, noah-2, nsy-4, osg-1, pan-1, pat-2, pat-4, peb-1,
plx-2, prmn-1, pry-1, ptp-1, ptp-3, ptrn-1, R03H10.2, rga-9, rgl-1, rig-1, rig-3, rpm-1, rrc-1, rsf-1, scd-1, sem-4, set-19, shn-1, slo-1, sma-9, smp-1, soc-2, spc-1, spv-1, sup-12,
sup-37, syd-1, syd-2, syd-9, syg-1, syg-2, sym-1, T13H5.1, T19C4.1, T23F2.2, T28D6.4, tag-278, tln-1, tmc-2, tmem-24, toca-1, toe-4, tsp-14, ttx-1, ttyh-1, tub-2, uig-1, unc-112, unc-115, unc-33,
unc-36, unc-44, unc-53, unc-6, unc-68, unc-70, unc-73, unc-82, unc-83, vab-10, vab-3, W01C8.5, W03G11.4, W06H8.6, wdr-62, Y39G10AR.11, Y64G10A.7, Y67D8C.9, Y75B8A.6, zag-1, ZC190.4, zfh-2, zfp-1, ZK287.1, zoo-1
